4 iron, 4 sulfur cluster binding
Aspergillus nidulans FGSC A4, Gene Ontology annotations

Binding to a 4 iron, 4 sulfur (4Fe-4S) cluster; this cluster consists of four iron atoms, with the inorganic sulfur atoms found between the irons and acting as bridging ligands.

Identifier: GO:0051539
Synonyms: 4 Fe 4 S cluster binding; 4 iron, 4 sulphur cluster binding; 4Fe-4S cluster binding; iron-sulfur cluster 4Fe-4S binding; iron-sulphur cluster 4Fe-4S binding; tetrairon tetrasulfide cluster binding
Parent terms: is a iron-sulfur cluster binding
Aspect: molecular function
Evidence codes: IBA biological aspect of ancestor; IEA electronic annotation; ISS sequence or structural similarity

Genes annotated directly (5):
- acoA (aconitate hydratase ACO1): enables, IBA; IEA
- dph1 (2-(3-amino-3-carboxypropyl)histidine synthase DPH1): enables, ISS
- ANIA_05300 (uncharacterized protein): enables, IBA; IEA
- dph2: enables, ISS
- acoB: enables, IBA; IEA

Genes annotated directly: enables, IBA (4):
ANIA_00447, ANIA_05953, ANIA_07525, ANIA_07642

Genes annotated directly: enables, IEA (14):
lysF, ANIA_00502, cfd1, ANIA_09436, luA, AN9486, ANIA_00947, ANIA_11251, ANIA_04977, ANIA_02294, ANIA_05629, ANIA_05703, ANIA_04297, nbp35
